syndromic microphthalmia 11
Xenopus tropicalis, Alliance of Genome Resources disease annotations

A syndromic microphthalmia characterized by microphthalmia, cleft lip and palate, and agenesis of the corpus callosum that has material basis in homozygous or compound heterozygous mutation in VAX1 on chromosome 10q25.3.

Identifier: DOID:0111804
Synonyms: MCOPS11; VAX1-RELATED CONDITION
Parent terms: is a syndromic microphthalmia
Evidence codes: IEA electronic annotation

Associated genes (1):
- vax1 (ventral anterior homeobox 1): implicated via orthology, IEA based on VAX1 (Hsa)
